Gene list: unfertilized oocytes laid WBPhenotype:0000357
Species: Caenorhabditis elegans
Database: WormEnrichr library Phenotypes WormBase 2018
Set type: genes associated with a phenotype

Genes (35):
- cdr-1 (CaDmium Responsive)
- ego-3
- elt-1 (GATA-type domain-containing protein;Transcription factor elt-1)
- eri-3 (Reverse transcriptase domain-containing protein)
- F43G9.15 (ncRNA)
- fer-1 (C2 domain-containing protein;Sperm vesicle fusion protein fer-1)
- fer-6
- fer-7
- fog-1 (RRM domain-containing protein)
- hpl-2 (Chromobox protein homolog hpl-2)
- let-60 (Ras protein let-60)
- mib-1 (RING-type domain-containing protein)
- mtl-1 (Metallothionein-1)
- mtl-2 (Metallothionein-2)
- rsp-1 (putative splicing factor, arginine/serine-rich 1)
- rsp-2 (putative splicing factor, arginine/serine-rich 2)
- rsp-3 (putative splicing factor, arginine/serine-rich 3)
- rsp-4 (putative splicing factor, arginine/serine-rich 4)
- rsp-5 (putative splicing factor, arginine/serine-rich 5)
- rsp-6 (putative splicing factor, arginine/serine-rich 6)
- rsr-1 (PWI domain-containing protein)
- spe-10 (Palmitoyltransferase spe-10)
- spe-11 (Spermatocyte protein spe-11)
- spe-12 (uncharacterized protein)
- spe-13
- spe-15 (Myosin VI cargo binding domain-containing protein;Myosin motor domain-containing protein)
- spe-4 (Presenilin spe-4)
- spe-48 (UBA domain-containing protein)
- spe-49 (Dendritic cell-specific transmembrane protein-like domain-containing protein)
- spe-5 (V-type proton ATPase subunit B 2)
- spe-8 (Spermatocyte protein spe-8)
- spe-9 (Sperm transmembrane protein 9)
- stam-1 (Signal transducing adapter molecule 1)
- T08G5.1 (Titin)
- vab-1 (Ephrin receptor 1)
